# lipid storage

Organism: Xenopus tropicalis
Source: Gene Ontology annotations
Aspect: biological process
Evidence codes: IBA biological aspect of ancestor; IEA electronic annotation

The accumulation and maintenance in cells or tissues of lipids, compounds soluble in organic solvents but insoluble or sparingly soluble in aqueous solvents. Lipid reserves can be accumulated during early developmental stages for mobilization and utilization at later stages of development.

Genes annotated directly (4):
- bscl2 (Berardinelli-Seip congenital lipodystrophy 2 (seipin)): acts upstream of or within, IEA | involved in, IBA
- fitm1 (fat storage-inducing transmembrane protein 1): acts upstream of or within, IEA | involved in, IBA
- fitm2 (fat storage-inducing transmembrane protein 2): acts upstream of or within, IEA | involved in, IBA
- ldah (lipid droplet associated hydrolase): acts upstream of or within, IEA

Genes annotated directly: involved in, IBA (8):
cd36 cd36l cidea cideb cidec LOC101734278 plin2 plin3

Further genes annotated to more specific terms (7):
aup1, cds1, cds2, LOC101733674, stard4, zfyve1, zfyve1l

Identifier: GO:0019915
Synonyms: lipid retention; retention of lipids; sequestration of lipids; storage of lipids
Parent terms: is a nutrient storage
Child terms with annotated genes: lipid transport involved in lipid storage (2); cholesterol storage (2); lipid droplet formation (8)
